Organism: Saccharomyces cerevisiae S288C
Source: Gene Ontology annotations
Aspect: biological process
Evidence codes: IMP mutant phenotype

Genes annotated directly (1):
- RPB7 (DNA-directed RNA polymerase II subunit RPB7): involved in, IMP PMID:17875743

GO term: positive regulation of nuclear-transcribed mRNA poly(A) tail shortening
Any process that increases the frequency, rate or extent of poly(A) tail shortening of a nuclear-transcribed mRNA. Poly(A) tail shortening is the decrease in length of the poly(A) tail of an mRNA from full length to an oligo(A) length.
Identifier: GO:0060213
Parent terms: is a regulation of nuclear-transcribed mRNA poly(A) tail shortening; is a positive regulation of mRNA catabolic process
Regulates: positively regulates nuclear-transcribed mRNA poly(A) tail shortening
